Chromosome 6 trisomy 6p
Homo sapiens, Enrichr library Rare Diseases AutoRIF ARCHS4 Predictions

Set type: genes associated with a disease
Resource: https://amp.pharm.mssm.edu/geneshot/

Genes (200):
ABCC8, ACCSL, ACTL8, ADCYAP1, AFF1, AKR7A2P1, ANKRD28, ANXA7, ARHGAP10, ASTL, ATL3, B3GNT2, BAZ1A, BCOR, BIRC6, BMP15, BOD1, BRD2, BRPF1, C11orf40, CASR, CCDC6, CCNB3, CDK12, CERKL,
CFAP58, CLINT1, CREB3L2, CRYBG1, DDX3X, DNAJC3, DNMT1, DUSP10, DUSP7, EBLN1, EIF4E1B, ELF1, ELK3, ERCC6, ERO1B, ETV6, EZHIP, FAM91A1, FIGLA, FNIP1, FXYD2, FXYD5, G6PC2, GDF9, GEMIN4,
GEMIN5, GFI1B, GLRA1, GNA13, GP1BA, H1-8, HADH, HCFC1, HEATR1, HMG20B, HNRNPA1P8, HOXA10, HOXA3, HOXA5, HOXA9, HOXD13, IAPP, ICE1, INS-IGF2, IPO8, IRF2BP2, IRS4, ITGB3, ITPRIPL2, KAT6A,
KDM1B, KLHL15, KPNA7, KRR1, LRRC8C, MAFA, MAP3K2, MBNL1, MCTP1, MEPCE, MICAL2, MIER1, MKRN6P, MNX1, MOB1A, MSL2, MTPN, MYB, MYBBP1A, NFE2L2, NLRP11, NLRP13, NLRP4, NLRP5, NLRP9,
NOL8, NOP14, NOP2, NR3C1, NR3C2, NUDT19, NUP153, OOEP, P2RX1, PABPN1L, PADI6, PARVB, PAXIP1, PCSK1, PDE8B, PDPK2P, PDS5A, PFKFB2, PIK3CG, PIM3, POM121, PPP1R15B, PPRC1, PRELID3B, PRMT2IP,
PROSER1, PTEN, PTPRU, RBM15, REC114, RNF169, RNF6, RP11-723O4.6, RPTOR, RREB1, RUNX1, SAMD11, SCGN, SEC22B, SETD1A, SH2D4A, SIK1, SIN3A, SLC43A3, SLFN11, SLK, SPDYC, SRCAP, SRPRB, SSR1,
SUPT20HL2, SUSD6, TAB2, TAF4B, TAF5L, TASOR2, TECTA, TENT4A, TFAP2A, TGFBRAP1, TICRR, TIPARP, TLE3, TMED6, TOB1, TPRXL, TRIB1, TRIM77, TSPYL1, TUBB7P, TUBB8, TUBB8B, TUBB8P10, TUBB8P4, TUBB8P7,
TUBB8P9, TUBBP5, TWNK, TXLNA, TYRO3P, UBE3C, UHMK1, UHRF1, URB1, USP36, WAPL, WEE2, ZAR1, ZAR1L, ZBTB21, ZNF155, ZNF407, ZNF503, ZNF703, ZNF746, ZNF777, ZNF840P, ZP2, ZP3, ZP4
